microRNA set: GPNMB
Species: Homo sapiens
Database: miEAA, miRTarBase mature

microRNAs (2):
- hsa-miR-508-5p
- hsa-miR-26b-5p
